ZNF875 (Homo sapiens): relations recorded in curated interaction databases

ZNF875 interacts with CDK11A (IntAct/BioGRID) [PMID 23602568]; CUL3 (BioGRID) [PMID 35563538]; HNRNPL (BioGRID) [PMID 28611215]; PPIA (BioGRID) [PMID 25678563].